Gene set: mental retardation
Organism: Homo sapiens
Source: Enrichr library OMIM Disease
Set type: genes associated with a disease
Resource: http://www.omim.org/downloads

Genes (105):
- ACSL4 (acyl-CoA synthetase long chain family member 4)
- AFF2 (ALF transcription elongation factor 2)
- AGTR2 (angiotensin II receptor type 2)
- AHSG (alpha 2-HS glycoprotein)
- ALDH18A1 (aldehyde dehydrogenase 18 family member A1)
- AMMECR1 (AMMECR nuclear protein 1)
- AP1S2 (adaptor related protein complex 1 subunit sigma 2)
- APMR2 (Alopecia with mental retardation syndrome 2)
- ARHGEF6 (Rac/Cdc42 guanine nucleotide exchange factor 6)
- ARX (aristaless related homeobox)
- ATP6AP2 (ATPase H+ transporting accessory protein 2)
- ATRX (ATRX chromatin remodeler)
- BRWD3 (bromodomain and WD repeat domain containing 3)
- CASK (calcium/calmodulin dependent serine protein kinase)
- CC2D1A (coiled-coil and C2 domain containing 1A)
- CDH15 (cadherin 15)
- CHMRQ2
- CLCN4 (Cl-/H+ antiporter 4)
- CRBN (cereblon)
- CTNND2 (catenin delta 2)
- CUL4B (cullin 4B)
- CVMRF (cubitus valgus with mental retardation and unusual facies)
- DIP2B (DIP2 acetate--CoA ligase B (putative))
- DLG3 (discs large MAGUK scaffold protein 3)
- DOCK8 (dedicator of cytokinesis 8)
- FAM50A (family with sequence similarity 50 member A)
- FGD1 (FYVE, RhoGEF and PH domain containing 1)
- FTSJ1 (FtsJ RNA 2'-O-methyltransferase 1)
- GDI1 (GDP dissociation inhibitor 1)
- GNAS (GNAS complex locus)
- GRIA3 (glutamate ionotropic receptor AMPA type subunit 3)
- GRIK2 (glutamate ionotropic receptor kainate type subunit 2)
- HBHR (alpha-thalassemia/mental retardation syndrome, type 1)
- HDAC4 (histone deacetylase 4)
- HDAC8 (histone deacetylase 8)
- HSD17B10 (hydroxysteroid 17-beta dehydrogenase 10)
- HUWE1 (HECT, UBA and WWE domain containing E3 ubiquitin protein ligase 1)
- IGBP1 (immunoglobulin binding protein 1)
- IGF1 (insulin like growth factor 1)
- IL1RAPL1 (interleukin 1 receptor accessory protein like 1)
- IQSEC2 (IQ motif and Sec7 domain ArfGEF 2)
- KCNK9 (potassium two pore domain channel subfamily K member 9)
- KDM5C (lysine demethylase 5C)
- KIRREL3 (kirre like nephrin family adhesion molecule 3)
- MAGT1 (magnesium transporter 1)
- MBD5 (methyl-CpG binding domain protein 5)
- MCPH1 (microcephalin 1)
- MECP2 (methyl-CpG binding protein 2)
- MPDMRS
- MRSD (mental retardation-skeletal dysplasia)
- MRSS
- MRST (Mental retardation, severe, with spasticity and tapetoretinal)
- MRT10 (mental retardation, non-syndromic, autosomal recessive, 10)
- MRT11 (mental retardation, non-syndromic, autosomal recessive, 11)
- MRT4 (mental retardation, non-syndromic, autosomal recessive, 4)
- MRT8
- MRT9 (mental retardation, non-syndromic, autosomal recessive, 9)
- MRX14 (mental retardation, X-linked 14)
- MRX20 (mental retardation, X-linked 20)
- MRX23 (mental retardation, X-linked 23)
- MRX42 (mental retardation, X-linked 42)
- MRX53 (mental retardation, X-linked 53)
- MRX77 (mental retardation, X-linked 77)
- MRX81 (mental retardation, X-linked 81)
- MRX82 (mental retardation, X-linked 82)
- MRX84 (mental retardation, X-linked 84)
- MRXS12 (Mental retardation, X-linked, syndromic 12)
- MRXS7 (mental retardation, X-linked, syndromic 7)
- MRXS9
- MRXSAB (Abidi X-linked mental retardation syndrome)
- NLGN4X (neuroligin 4 X-linked)
- NSUN2 (NOP2/Sun RNA methyltransferase 2)
- OPHN1 (oligophrenin 1)
- PAK3 (p21 (RAC1) activated kinase 3)
- PCDH19 (protocadherin 19)
- PHF8 (PHD finger protein 8)
- POMT1 (protein O-mannosyltransferase 1)
- PQBP1 (polyglutamine binding protein 1)
- PRSS12 (serine protease 12)
- RAB39B (RAB39B, member RAS oncogene family)
- RAB40AL (RAB40A like)
- RBMX (RNA binding motif protein X-linked)
- RPS6KA3 (ribosomal protein S6 kinase A3)
- SATB2 (SATB homeobox 2)
- SHROOM4 (shroom family member 4)
- SLC9A6 (solute carrier family 9 member A6)
- SMS (spermine synthase)
- SOX3 (SRY-box transcription factor 3)
- SRPX2 (sushi repeat containing protein X-linked 2)
- ST3GAL3 (ST3 beta-galactoside alpha-2,3-sialyltransferase 3)
- SYN1 (synapsin I)
- SYNGAP1 (synaptic Ras GTPase activating protein 1)
- TSPAN7 (tetraspanin 7)
- TUSC3 (tumor suppressor candidate 3)
- UBE2A (ubiquitin conjugating enzyme E2 A)
- UPF3B (UPF3B regulator of nonsense mediated mRNA decay)
- VLDLR (very low density lipoprotein receptor)
- WNK3 (WNK lysine deficient protein kinase 3)
- ZBTB16 (zinc finger and BTB domain containing 16)
- ZC4H2 (zinc finger C4H2-type containing)
- ZDHHC15 (zDHHC palmitoyltransferase 15)
- ZDHHC9 (zDHHC palmitoyltransferase 9)
- ZNF41 (zinc finger protein 41)
- ZNF674 (zinc finger protein 674)
- ZNF81 (zinc finger protein 81)
